Organism: Xenopus tropicalis
Source: Gene Ontology annotations
Aspect: biological process
Evidence codes: IBA biological aspect of ancestor

Genes annotated directly (1):
- il34 (interleukin 34): involved in, IBA

GO term: positive regulation of macrophage differentiation
Any process that activates or increases the frequency, rate or extent of macrophage differentiation.
Identifier: GO:0045651
Synonyms: up regulation of macrophage differentiation; up-regulation of macrophage differentiation; upregulation of macrophage differentiation
Parent terms: is a positive regulation of myeloid leukocyte differentiation; is a regulation of macrophage differentiation
Regulates: positively regulates macrophage differentiation
